Organism: Arabidopsis thaliana
Source: Gene Ontology annotations
Aspect: molecular function
Evidence codes: IBA biological aspect of ancestor; IDA direct assay; IEA electronic annotation; ISS sequence or structural similarity

Genes annotated directly (17):
- AT2G37585 (Core-2/I-branching beta-1,6-N-acetylglucosaminyltransferase family protein): enables, IDA PMID:24739253; IEA; IBA
- AT3G15350 (Core-2/I-branching beta-1,6-N-acetylglucosaminyltransferase family protein): enables, IDA PMID:33572987; IEA
- AT4G27480 (Core-2/I-branching beta-1,6-N-acetylglucosaminyltransferase family protein): enables, IDA PMID:33572987; IEA
- AT5G15050 (Core-2/I-branching beta-1,6-N-acetylglucosaminyltransferase family protein): enables, IDA PMID:24739253; IEA; IBA
- AT5G39990 (Core-2/I-branching beta-1,6-N-acetylglucosaminyltransferase family protein): enables, IDA PMID:24128328; IEA; IBA
- FRA8 (Exostosin family protein): enables, ISS PMID:16272433
- PGSIP1 (plant glycogenin-like starch initiation protein 1): enables, IDA PMID:22537759; IDA PMID:22706449
- PGSIP2 (plant glycogenin-like starch initiation protein 2): enables, IDA PMID:22537759
- PGSIP3 (plant glycogenin-like starch initiation protein 3): enables, IDA PMID:22537759; IDA PMID:22706449
- PGSIP4 (plant glycogenin-like starch initiation protein 4): enables, IDA PMID:22706449
- PGSIP6 (plant glycogenin-like starch initiation protein 6): enables, IDA PMID:25122154; IDA PMID:27643972; IEA
- UGT85A1 (UDP-Glycosyltransferase superfamily protein): enables, ISS PMID:17498920
- UGT85A2 (UDP-glucosyl transferase 85A2): enables, ISS PMID:17498920
- UGT85A3 (UDP-glucosyl transferase 85A3): enables, ISS PMID:17498920
- UGT85A4 (UDP-glucosyl transferase 85A4): enables, ISS PMID:17498920
- UGT85A5 (UDP-glucosyl transferase 85A5): enables, ISS PMID:17498920
- UGT85A7 (UDP-glucosyl transferase 85A7): enables, ISS PMID:17498920

Genes annotated directly: enables, IEA (5):
AT1G53100, AT1G71070, AT3G24040, AT4G03340, UNE7

Further genes annotated to more specific terms (7):
GUT1 GUT2 IRX14 IRX14-L IRX9 IRX9-L PGSIP5

GO term: glucuronosyltransferase activity
Catalysis of the reaction: glucuronate acceptor + UDP-alpha-D-glucuronate = acceptor beta-D-glucuronoside + H+ + UDP.
Identifier: GO:0015020
Parent terms: is a UDP-glycosyltransferase activity; is a hexosyltransferase activity
Child terms with annotated genes: galactosylgalactosylxylosylprotein 3-beta-glucuronosyltransferase activity (4); glucuronoxylan glucuronosyltransferase activity (7)
